CHEBI:59004
Homo sapiens, DSigDB

Evidence: text mining of abstracts

Genes named with it (15):
- HLP (hyperkeratosis lenticularis perstans): PMID 21058968, 24610312, 22606944, 24575655, 21395523
- ACHE (acetylcholinesterase (Yt blood group)): PMID 23957453, 20228046, 21480496, 21040765, 24071982
- CYLD (CYLD lysine 63 deubiquitinase): PMID 20412308, 23346859, 23178141, 22894615, 24866367
- CYGB (cytoglobin): PMID 22565299, 21170696, 22606944, 22588833, 24575655, 21395523
- PLXNA3 (plexin A3): PMID 23030826, 20357485, 22958607, 22766652, 22609990
- KRT5 (keratin 5): PMID 21796720, 24146761, 24290073, 23838948, 23794077
- CDT1 (chromatin licensing and DNA replication factor 1): PMID 23701205, 23897801, 22606944, 22606944, 24914722, 24575655
- CASP3 (caspase 3): PMID 23099482, 21978835, 22483284, 21376709, 22272079, 22272079
- LDHA (lactate dehydrogenase A): PMID 21682873, 23142570, 18955363, 19548287, 24797595
- SERPINF2 (serpin family F member 2): PMID 22165747, 19758829, 23377809, 24447766, 22399180, 22639321
- CYP2C8 (cytochrome P450 family 2 subfamily C member 8): PMID 22606944, 22606944, 22588833, 22588833, 22588833, 24575655
- SLC9A6 (solute carrier family 9 member A6): PMID 23981190, 23587945, 20926713, 20947220, 24012180, 22387641
- DDR2 (discoidin domain receptor tyrosine kinase 2): PMID 22085705, 24161307, 24624165, 20708905, 21278577, 22639197
- KSR1 (kinase suppressor of ras 1): PMID 21190691, 24468375, 21115789, 22942699, 23378165, 19958776
- IL6 (interleukin 6): PMID 21213407, 18955363, 22260349, 24797595, 22245632, 22245632
